# intermediate mesodermal cell differentiation

Organism: Homo sapiens
Source: Gene Ontology annotations
Aspect: biological process
Evidence codes: IDA direct assay

The process in which a relatively unspecialized cell acquires specialized features of an intermediate mesoderm cell.

Genes annotated directly (1):
- BMP4 (bone morphogenetic protein 4): involved in, IDA PMID:10021330

Identifier: GO:0048392
Synonyms: intermediate mesoderm cell differentiation
Parent terms: is a mesodermal cell differentiation; part of intermediate mesoderm formation
